liver disease
Homo sapiens, DISEASES (Jensen lab), experiments channel; confidence from 1 to 5

Pathological processes of the LIVER.

Identifier: DOID:409
Synonyms: disorder of liver; hepatic disorder; liver diseases; Liver Dysfunction; Liver Dysfunctions
Parent terms: is a endocrine system disease; is a hepatobiliary disease
Child terms with annotated genes: alcohol-associated liver disease (45); intrahepatic cholestasis (261); hepatitis (91); liver cirrhosis (308); Liver Neoplasms (37); visceral leishmaniasis (3); steatotic liver disease (302)
Further genes annotated only to more specific terms: 646

Genes annotated directly: confidence 1, TIGA (16):
ADIPOQ ASTN2 GABRB2 HLA-A HLA-G LRBA NAT2 PPARG PSD3 RPL39L ST6GAL1 SYN2 SYT14 TRIM32 TSEN2 UTP25

Genes annotated directly: confidence 2, TIGA (7):
- ATP6V1G2 (ATPase H+ transporting V1 subunit G2)
- DDX39B (DExD-box helicase 39B)
- HLA-B (major histocompatibility complex, class I, B)
- LTA (lymphotoxin alpha)
- MCCD1 (mitochondrial coiled-coil domain 1)
- MICB (MHC class I polypeptide-related sequence B)
- NFKBIL1 (NFKB inhibitor like 1)
